Organism: Homo sapiens
Source: Harmonizome dataset DisGeNET Gene-Disease Associations
Set type: disease
Association: gene-disease associations curated from genetic association studies
Measurement: genetic association by data aggregation from genome-wide association and other genetic association studies

Genes (61):
- ABCB1 (ATP binding cassette subfamily B member 1)
- ADA (adenosine deaminase)
- ANTXR2 (ANTXR cell adhesion molecule 2)
- ATP7A (ATPase copper transporting alpha)
- ATP8B1 (ATPase phospholipid transporting 8B1)
- B2M (beta-2-microglobulin)
- BPTF (bromodomain PHD finger transcription factor)
- BTK (Bruton tyrosine kinase)
- CASP8 (caspase 8)
- CHD7 (chromodomain helicase DNA binding protein 7)
- CLMP (CXADR like cell adhesion molecule)
- CNR1 (cannabinoid receptor 1)
- CR2 (complement C3d receptor 2)
- CYP27A1 (cytochrome P450 family 27 subfamily A member 1)
- DCLRE1C (DNA cross-link repair 1C)
- ERCC2 (ERCC excision repair 2, TFIIH core complex helicase subunit)
- ETHE1 (ETHE1 persulfide dioxygenase)
- GATAD2B (GATA zinc finger domain containing 2B)
- GUCY2C (guanylate cyclase 2C)
- HEXB (hexosaminidase subunit beta)
- IDUA (alpha-L-iduronidase)
- IGH (immunoglobulin heavy locus)
- IKBKB (inhibitor of nuclear factor kappa B kinase subunit beta)
- IL21 (interleukin 21)
- IL21R (interleukin 21 receptor)
- IL2RA (interleukin 2 receptor subunit alpha)
- IL2RG (interleukin 2 receptor subunit gamma)
- IL7R (interleukin 7 receptor)
- JAK3 (Janus kinase 3)
- LGALS1 (galectin 1)
- LIG4 (DNA ligase 4)
- LRBA (LPS responsive beige-like anchor protein)
- MTTP (microsomal triglyceride transfer protein)
- NAGLU (N-acetyl-alpha-glucosaminidase)
- NBN (nibrin)
- NSUN2 (NOP2/Sun RNA methyltransferase 2)
- PIK3CD (phosphatidylinositol-4,5-bisphosphate 3-kinase catalytic subunit delta)
- PKP1 (plakophilin 1)
- PPP2R5D (protein phosphatase 2 regulatory subunit B'delta)
- PRNP (prion protein (Kanno blood group))
- RAG1 (recombination activating 1)
- RAG2 (recombination activating 2)
- RNF113A (ring finger protein 113A)
- SAA1 (serum amyloid A1)
- SAMD9 (sterile alpha motif domain containing 9)
- SAR1B (secretion associated Ras related GTPase 1B)
- SLC10A2 (solute carrier family 10 member 2)
- SLC39A4 (solute carrier family 39 member 4)
- SLC51B (SLC51 subunit beta)
- SLC5A1 (solute carrier family 5 member 1)
- SLC5A6 (solute carrier family 5 member 6)
- SON (SON DNA and RNA binding protein)
- STAT1 (signal transducer and activator of transcription 1)
- STXBP2 (syntaxin binding protein 2)
- TBC1D9 (TBC1 domain family member 9)
- TERT (telomerase reverse transcriptase)
- TFRC (transferrin receptor)
- WAS (WASP actin nucleation promoting factor)
- WIPF1 (WAS/WASL interacting protein family member 1)
- WNT2B (Wnt family member 2B)
- ZAP70 (zeta chain of T cell receptor associated protein kinase 70)

Gene list: Chronic Diarrhea
The presence of chronic diarrhea, which is usually taken to mean diarrhea that has persisted for over 4 weeks. (Human Phenotype Ontology, HP_0002028)
Link: https://www.disgenet.org/browser/0/1/0/C0401151
